response to manganese ion
Rattus norvegicus, Gene Ontology annotations

Any process that results in a change in state or activity of a cell or an organism (in terms of movement, secretion, enzyme production, gene expression, etc.) as a result of a manganese ion stimulus.

Identifier: GO:0010042
Synonyms: response to manganese
Parent terms: is a response to metal ion
Child terms with annotated genes: cellular response to manganese ion (21)
Aspect: biological process
Evidence codes: IDA direct assay; IEA electronic annotation; IEP expression pattern; IMP mutant phenotype; ISO sequence orthology

Genes annotated directly (17):
- Mfn1 (mitofusin 1): involved in, IEP PMID:15589972; IEA
- Adam9 (ADAM metallopeptidase domain 9): involved in, ISO
- Atp5f1b (ATP synthase F1 subunit beta): involved in, IEP PMID:15589972
- Tspo (translocator protein): involved in, IEP PMID:12946575
- Atp7a (ATPase copper transporting alpha): involved in, IDA PMID:24614235; IEP PMID:24614235
- Grin2a (glutamate ionotropic receptor NMDA type subunit 2A): involved in, IEP PMID:20175136
- Insr (insulin receptor): involved in, IEP PMID:6368536
- Arg1 (arginase 1): involved in, IEP PMID:15564441
- Ptgs2 (prostaglandin-endoperoxide synthase 2): involved in, IEP PMID:17827730
- Mfn2 (mitofusin 2): involved in, IEA
- Gstk1 (glutathione S-transferase kappa 1): involved in, IEP PMID:28083716
- Ggcx (gamma-glutamyl carboxylase): involved in, IEP PMID:7409196
- D2hgdh (D-2-hydroxyglutarate dehydrogenase): involved in, IDA PMID:15070399
- Slc11a2 (solute carrier family 11 member 2): involved in, IEP PMID:17060373; IMP PMID:18849539
- Grin2b (glutamate ionotropic receptor NMDA type subunit 2B): involved in, IEP PMID:20175136
- Sod2 (superoxide dismutase 2): involved in, IEP PMID:17920449
- Tfrc (transferrin receptor): involved in, IEP PMID:17060373

Further genes annotated to more specific terms (18):
A3galt2, App, Atf4, Atp13a2, Atp7b, Bace1, Casp12, Dbh, Ddit3, Eif2ak3, Eif2s1, Grin1, Hsp90b1, Hspa5, Ireb2, Lrrk2, Prkn, Th
